Organism: Canis lupus familiaris
Source: Gene Ontology annotations
Aspect: molecular function
Evidence codes: IBA biological aspect of ancestor; IEA electronic annotation

Genes annotated directly (1):
- SLC11A2 (solute carrier family 11 member 2): enables, IBA; IEA

GO term: nickel cation transmembrane transporter activity
Enables the transfer of nickel (Ni) cations from one side of a membrane to the other.
Identifier: GO:0015099
Parent terms: is a transition metal ion transmembrane transporter activity
